For more detail, see Taguchi (2017, PCA-based Unsupervised FE) Scientific Reports.
Homo sapiens, Enrichr library Enrichr Users Contributed Lists 2020

Set type: gene lists contributed by users
Resource: https://maayanlab.cloud/Enrichr

Genes (50):
- ASCC2 (activating signal cointegrator 1 complex subunit 2)
- ISG15 (ISG15 ubiquitin like modifier)
- CCR1 (C-C motif chemokine receptor 1)
- HBB (hemoglobin subunit beta)
- FKBP11 (FKBP prolyl isomerase 11)
- ALAS2 (5'-aminolevulinate synthase 2)
- TNFSF10 (TNF superfamily member 10)
- MX2 (MX dynamin like GTPase 2)
- FPR1 (formyl peptide receptor 1)
- SDF2L1 (stromal cell derived factor 2 like 1)
- STAT2 (signal transducer and activator of transcription 2)
- MX1 (MX dynamin like GTPase 1)
- IFIT2 (interferon induced protein with tetratricopeptide repeats 2)
- TMEM140 (transmembrane protein 140)
- HBE1 (hemoglobin subunit epsilon 1)
- IFI27L2 (interferon alpha inducible protein 27 like 2)
- IFI44L (interferon induced protein 44 like)
- FCGR3A (Fc gamma receptor IIIa)
- HBD (hemoglobin subunit delta)
- CXCR1 (C-X-C motif chemokine receptor 1)
- ITM2C (integral membrane protein 2C)
- IFIT3 (interferon induced protein with tetratricopeptide repeats 3)
- RSAD2 (radical S-adenosyl methionine domain containing 2)
- TXNDC5 (thioredoxin domain containing 5)
- STRADB (STE20 related adaptor beta)
- CD38 (CD38 molecule)
- ADIPOR1 (adiponectin receptor 1)
- ZBP1 (Z-DNA binding protein 1)
- SLC25A37 (solute carrier family 25 member 37)
- OASL (2'-5'-oligoadenylate synthetase like)
- FCGR3B (Fc gamma receptor IIIb)
- HBA1 (hemoglobin subunit alpha 1)
- IFI27 (interferon alpha inducible protein 27)
- IFI35 (interferon induced protein 35)
- FBXO7 (F-box protein 7)
- MKRN4P (makorin ring finger protein 4, pseudogene)
- LY6E (lymphocyte antigen 6 family member E)
- HBG2 (hemoglobin subunit gamma 2)
- CDC20 (cell division cycle 20)
- MKRN1 (makorin ring finger protein 1)
- IFI27L1 (interferon alpha inducible protein 27 like 1)
- HBG1 (hemoglobin subunit gamma 1)
- OAS1 (2'-5'-oligoadenylate synthetase 1)
- HBA2 (hemoglobin subunit alpha 2)
- OAS3 (2'-5'-oligoadenylate synthetase 3)
- GYPC (glycophorin C (Gerbich blood group))
- EPSTI1 (epithelial stromal interaction 1)
- SLC25A39 (solute carrier family 25 member 39)
- TNFRSF17 (TNF receptor superfamily member 17)
- IL1RN (interleukin 1 receptor antagonist)
